# pathological neovascularization

Organism: Mus musculus (genes given as human orthologs)
Source: Harmonizome dataset MPO Gene-Phenotype Associations
Set type: phenotype
Association: gene-phenotype associations from phenotyping studies of knockout mice
Measurement: association by various assays depending on phenotype

the proliferation of blood vessels in abnormal tissues or in abnormal positions (Mammalian Phenotype Ontology, MP_0003711)

Genes (82):
ADAM15, ADAM17, ANGPT2, ANGPTL4, ANPEP, APOE, BCL2, BMAL1, BMPER, CBS, CCL13, CCR2, CCR5, CD44, CD46, CDH13, CISD2, COL4A1, CX3CR1, CXCR2, DLL4, DSTN, ECSCR, EDA, ERRFI1,
F3, FIGN, FLT1, FOXC1, FOXE3, FOXN1, H2AX, HPSE, ICAM1, IFNAR1, IFNG, IL10, IL1RN, ITGB2, ITGB3, KAT14, KLHL20, LGR4, LIF, LIMK2, LMX1B, MCPH1, MMP2, MMP7, MMP9,
MYH9, NOS1, NOS2, NOS3, NOSTRIN, NOTCH1, NRARP, NRP1, OPTC, PAX6, PEX3, PGF, PLAT, PLAU, PLG, PPP1R13L, PRDX6, PRPH2, PTGS2, RELB, ROBO4, ROCK2, RPL24, SFRP2, SPNS2,
TGFA, TMC8, TRPC3, TRPC4AP, UCP1, VEGFB, VLDLR

Link: http://www.informatics.jax.org/searches/Phat.cgi?id=MP:0003711
